GO term: lipid modification
Species: Dictyostelium discoideum
Database: Gene Ontology annotations
Description: The covalent alteration of one or more fatty acids in a lipid, resulting in a change in the properties of the lipid.
Identifier: GO:0030258
Parent terms: is a lipid metabolic process
Child terms with annotated genes: lipid oxidation (32); lipid phosphorylation (1); phospholipid dephosphorylation (28)
Aspect: biological process
Evidence codes: IBA biological aspect of ancestor

Genes annotated directly (1):
- DDB_G0278541 (membrane bound O-acyl transferase family protein): involved in, IBA

Further genes annotated to more specific terms (61):
- Dd5P1 (inositol 5-phosphatase)
- DDB_G0293258 (myotubularin-related protein)
- DDB_G0277477 (acyl-CoA oxidase)
- mfeA (hypothetical protein)
- DDB_G0271610 (hypothetical protein)
- DDB_G0289147 (hypothetical protein)
- DDB_G0269448 (hypothetical protein)
- DDB_G0281427 (hypothetical protein)
- dgkA (diacylglycerol kinase)
- DDB_G0288731 (GRAM domain-containing protein)
- abcD3 (ABC transporter D family protein)
- Dd5P2 (inositol 5-phosphatase)
- DDB_G0290005 (myotubularin-related protein)
- Dd5P3 (inositol 5-phosphatase)
- DDB_G0281845 (hypothetical protein)
- DDB_G0292920 (C2 tensin-type domain-containing protein)
- echs1 (enoyl Coenzyme A hydratase, mitochondrial)
- acoA (acyl-CoA oxidase)
- bpnt1 (3',5'-bisphosphate nucleotidase 1)
- DDB_G0293354 (enoyl Coenzyme A hydratase, cytosolic)
- sac1 (hypothetical protein)
- DDB_G0271340 (acyl-CoA oxidase)
- DDB_G0292402 (hypothetical protein)
- DDB_G0270990 (hypothetical protein)
- DDB_G0274339 (3-ketoacyl-CoA thiolase)
- DDB_G0284481 (hypothetical protein)
- DDB_G0282341 (hypothetical protein)
- DDB_G0293542 (hypothetical protein)
- DDB_G0269272 (hypothetical protein)
- gcdh (glutaryl-CoA dehydrogenase)
- DDB_G0281069 (hypothetical protein)
- auh (enoyl-CoA hydratase/isomerase domain-containing protein)
- pats1 (ROCO family protein kinase)
- DDB_G0278311 (myotubularin-related protein)
- DDB_G0275547 (phosphoesterase, PA-phosphatase related-family protein)
- DDB_G0290653 (hypothetical protein)
- DDB_G0267500 (PAP2 family protein)
- abcD2 (ABC transporter D family protein)
- lipA (hypothetical protein)
- abcD1 (ABC transporter D family protein)
- ech1 (Delta-Delta-dienoyl-CoA isomerase)
- sppA (S1P phosphatase)
- DDB_G0282495 (hypothetical protein)
- impa1 (inositol monophosphatase)
- DDB_G0268652 (3',5'-bisphosphate nucleotidase)
- Dd5P4 (RhoGAP domain-containing protein)
- DDB_G0275577 (hypothetical protein)
- DDB_G0290557 (hypothetical protein)
- DDB_G0274585 (hypothetical protein)
- etfb (electron transfer flavoprotein beta subunit)
- DDB_G0289993 (acyl-CoA oxidase)
- DDB_G0286669 (acyl-CoA oxidase)
- DDB_G0276245 (acyl-CoA oxidase)
- DDB_G0271866 (hypothetical protein)
- mfeB (hypothetical protein)
- DDB_G0274537 (hypothetical protein)
- DDB_G0288735 (hypothetical protein)
- DDB_G0276065 (acyl-CoA oxidase)
- etfa (electron transfer flavoprotein alpha subunit)
- DDB_G0271516 (phosphoesterase, PA-phosphatase related-family protein)
- DDB_G0284367 (phosphoesterase, PA-phosphatase related-family protein)
